central tolerance induction
Mus musculus, Gene Ontology annotations

Tolerance induction in the central lymphoid organs: the thymus and bone marrow.

Identifier: GO:0002508
Parent terms: is a tolerance induction
Child terms with annotated genes: central tolerance induction to self antigen (1)
Aspect: biological process
Evidence codes: IMP mutant phenotype

Genes annotated directly (1):
- Foxj1 (forkhead box J1): involved in, IMP PMID:16339515

Further genes annotated to more specific terms (1):
- Aire (autoimmune regulator)
